Organism: Homo sapiens
Source: ChEA3, GTEx co-expression library
Content: the 300 genes whose expression follows the factor's most closely across GTEx samples

Co-expressed genes (300):
PTPN12, ROCK1, DOCK11, PICALM, RAP1B, BNIP2, PIK3CA, EHD2, CAVIN1, TGFBR2, RBMS1, MYADM, CD93, TACC1, CAV1, RBMS2, KCTD12, EBF1, RHOA, RSU1, HSPG2, ASAP1, AIDA, FERMT2, MSN,
PEAR1, MAP3K3, EPS8, PALM2AKAP2, PLXND1, STOM, LATS2, DLC1, LHFPL6, CALHM2, MAML2, SESTD1, AOC3, RBMS3, ACOT9, TLN1, COLGALT1, DPYD, CLIC4, LCMT1, DENND6A, NEDD9, ATP5IF1, LAMC1, SYDE1,
PARD3B, FBXL3, UVRAG, AMOTL2, TMEM35B, PDGFRB, COL4A2, LEPROT, COL4A1, GSTO2, CDC42EP3, LAMA4, TIMP3, SWAP70, CHRDL1, NID1, PLEKHG2, SYNE3, MYO1C, LRRC8C, MLST8, PML, STX2, FSTL1, BTN2A1,
SARS2, PXDN, CAV2, MAP2K2, DSE, CRTC3, ELK3, FGD5, TMTC1, PARVA, SDCBP, ZBTB8A, FAT4, SLC33A2, LSM4, GRK5, STING1, TBC1D2B, CSGALNACT2, CCDC50, PRKAA1, RBPJ, SBF2, KIRREL1, COQ4,
MCMBP, DCUN1D3, MMRN2, CRIM1, WASHC4, CDC73, AFAP1, ARL13B, SELP, JDP2, SLFN12, CNTLN, ZNFX1, AXL, ROCK2, ZNF792, PHC3, PAK6, TFE3, CRTAP, RRAS, ARHGAP29, SLC66A3, ZNF333, ITGB1,
TSPAN4, CAVIN2, DNAJC13, OSTM1, ZC3H8, APOL3, LINC02202, HINT1, TOLLIP, PTPRG, KCTD10, ADGRL4, PLSCR4, TNS2, IL6ST, LAMC1-AS1, HIPK3, SH3D19, PTGES2, CD302, ATP11C, SP3, TGFBR3, ZNF699, NRP1,
HIP1, FARSA, CRK, SLIT3, PTEN, PPP1R16A, CORO1C, APEH, CDC42EP2, HLX, TECR, WWC3, ERG, CEP120, ATL3, DDR2, ANO6, TCF7L1, ARV1, LRRC32, STON1, FBXL7, ZYX, MIER1, CREB1,
BMP6, MED13L, PXN, CBLB, ARHGAP31, HDAC7, S1PR1, IFIT5, IQGAP1, ETS1, SRPX, GNG11, NFS1, ADCY3, STAG1, TPM4, CLEC1A, ATF7, KANK2, HOOK1, ZNF136, GNAI2, FHIP2A, LIN7B, MAP3K8,
PHLDB2, ABI3BP, MEOX2, SLFN11, CNOT8, WWTR1, MAP7D3, SNTB2, DIAPH2, RELL1, VWF, USP5, C6orf136, SLC25A24, AKT3, SERPING1, VAMP3, PPP1R12A, LINC00989, APBB2, TUFM, UTRN, GIMAP8, MYCT1, FAM162A,
SOX13, CLCN3, RAB8B, SMARCA4, KLF9, PPP1R37, DVL1, PTPRM, FNDC3B, GRAMD1C, THOP1, ANXA5, REEP3, PELP1, PRXL2C, VGLL3, TMEM134, GJA4, ADCY4, ATP8B2, RECQL, IRAK3, AGPAT3, TIE1, TEK,
ITGA1, CDH5, KLF2, SP100, ARPC5L, SOCS5, POGLUT3, DIPK2B, CFAP68, SLC37A3, SIRT3, PKD2, CREBRF, EBF3, NUMB, STRBP, SLC12A4, MBNL1, S100A6, RASA3, DENND3, TTC28, ECE1, ERAL1, COL4A2-AS1,
GTF3C1, PIK3R2, LRRFIP1, IL3RA, LYST, RC3H2, MSRB3, LAMB1, ZNF366, CMAS, PAK2, WRNIP1, PTPA, ESAM, HMGN4, PTRHD1, RASL11A, ATP8B4, OTUB1, MANEAL, NEIL2, EMILIN2, FLI1, IFNGR1, CIAO3

Transcription factor: KLF7 (KLF transcription factor 7)
